# CHEMBL428175

Organism: Homo sapiens
Source: DSigDB
Evidence: Therapeutic Target Database

Inhibitor (4):
- ADRA1D (adrenoceptor alpha 1D)
- ADRA1A (adrenoceptor alpha 1A)
- ADRA1B (adrenoceptor alpha 1B)
- HTR1A (5-hydroxytryptamine receptor 1A)
